# ZNF154 human tf ARCHS4 coexpression

Organism: Homo sapiens
Source: Enrichr library ARCHS4 TFs Coexp
Set type: genes whose expression correlates most with the named gene across public RNA-seq samples
Resource: http://amp.pharm.mssm.edu/archs4

Genes (299):
ABTB3, AC005086.2, AC008565.1, AC008686.1, AC024060.1, AC068724.1, AC073065.3, AC092933.4, AC110926.4, ACER3, ACOT11, ADAMTS4, ADAMTS9, ADAMTSL3, ADGRB3, AKAP9, ANKRD36B, AP000347.2, AP006285.1, AP006285.2, AP4S1, ASB3, ATF1, ATP10B, BCL2L14,
C2CD3, C2orf81, C3orf70, C4orf36, CA5A, CACNA2D1, CARD14, CCL28, CCPG1, CDK10, CDKL5, CEP162, CEP78, CFAP221, CFAP74, CGAS, CHRNA7, CHST12, CLCC1, CLGN, CLN3, CLN5, CNKSR3, CPT1C, CTC-539A10.7,
CTD-2521M24.4, CTD-3066C23.1, CYSLTR1, DCAF4, DPP3, DPY19L2, DUXAP7, EDRF1, EFHC1, EID2B, ELOCP33, ENOX1, EPB41L4A, ERCC4, ESYT3, EXO5, FAM153B, FAM197Y2, FAM197Y6, FAM197Y8, FAM221A, FAM228B, FAM90A2P, FAM9B, FBXL18,
FBXO48, FGF22, FMN2, FNBP1P1, FOXL2NB, FSIP2, GARRE1, GATAD1, GCDH, GEMIN6, GNRHR2, GOLGA3, GPR137C, GPR155, GRAMD4P3, GTF2H2, GTF2IP7, GTF2IRD2, GYG1, GYG2P1, HCAR1, HERC2P5, HERC2P8, HINFP, HLA-V,
HOOK3, HOXC4, HSP90AB7P, HTN1, HTN3, IDO2, IGLON5, IHO1, IPO9, ITGA8, IZUMO2, JRK, KARS1P3, KCNE4, KCNK6, KCTD19, KIR3DX1, KRT26, LA16C-431H6.6, LCOR, LDAH, LILRA5, LINGO2, LMX1B, LPAL2,
LRIG2, LRRC57, LRRN4CL, LYPD5, LYRM4, MAB21L3, MACC1, MAN2C1, MBD5, MCF2L2, MEIOC, MEIS3, MGAT4C, MGC2752, MIPOL1, MLXIP, MOCS3, MTHFD2P1, MTND1P10, MTND2P12, MTO1, MYCBPAP, MYH15, MYLK3, MYT1L,
NATD1, NCOR1, NEDD4, NEK5, NEMF, NKAIN2, NMNAT1, NPFFR1, NPIPA3, NRG4, NUGGC, NUP107, OLA1P3, OR7E94P, ORC4, ORC6, PARVB, PATE2, PATL1, PCDHB13, PCYT1B, PDE12, PDE3B, PEAK1, PGAM1P5,
PIWIL1, PKD1L2, PLA2G4C, PLEKHA8, PNLIPRP1, PNPO, POLN, PPFIBP1, PPHLN1, PTENP1, RAD54L2, RALGPS1, RASGRP3, RBM43, RBM5, RILPL1, ROPN1B, RP1-217P22.2, RP1-223H12.5, RP11-1029F8.1, RP11-106D4.3, RP11-119H12.1, RP11-119H12.3, RP11-229P13.2, RP11-252A24.2,
RP11-290L7.3, RP11-307A17.2, RP11-318G8.2, RP11-331G2.6, RP11-333E13.4, RP11-449H3.3, RP11-457M11.6, RP11-462B18.1, RP11-483G21.3, RP11-484L7.2, RP11-534L20.4, RP11-567M21.3, RP11-617J18.1, RP11-777B9.1, RP11-809N15.3, RP4-673D20.6, RP4-701O16.5, RP5-1000K24.2, RP5-961K14.2, RP9P, RPAP2, RPL21P123, RPS27P25, RPSAP36, RSPH3,
RWDD2A, SDAD1, SFT2D2, SHROOM4, SLAMF6, SLC35B4, SLC35E3, SLC44A3-AS1, SLC67A2, SLC9A4, SMIM31, SPATA6L, SPIRE2, SPNS2, SPRED3, STMND1, SUN3, SUZ12P1, SYN3, SYNJ2BP, TAF1L, TANGO6, TBC1D8B, TCEANC2, TMEM116,
TMEM212, TMEM78, TMEM91, TMPRSS11BNL, TP53AIP1, TRIM41, TRIML2, UBIAD1, UQCC3, USP8, UTP11, VARS2, WDFY2, WDPCP, WTIP, ZC3H8, ZCCHC8, ZDHHC8BP, ZNF169, ZNF20, ZNF225, ZNF250, ZNF264, ZNF273, ZNF350,
ZNF37BP, ZNF425, ZNF43, ZNF480, ZNF506, ZNF546, ZNF549, ZNF556, ZNF562, ZNF583, ZNF620, ZNF621, ZNF66, ZNF665, ZNF713, ZNF716, ZNF763, ZNF774, ZNF785, ZNF793, ZNF812P, ZNF813, ZNF814, ZNF891
